# U2-type precatalytic spliceosome

Organism: Xenopus laevis
Source: Gene Ontology annotations
Aspect: cellular component
Evidence codes: ISS sequence or structural similarity

A spliceosomal complex that is formed by the recruitment of the preassembled U4/U6.U5 tri-snRNP to the prespliceosome. Although all 5 snRNPs are present, the precatalytic spliceosome is catalytically inactive. The precatalytic spliceosome includes many proteins in addition to those found in the U1, U2 and U4/U6.U5 snRNPs.

Genes annotated directly: part of, ISS (8):
cwc22.S, snrpd3.L, snu13.S, smu1.S, prpf38a.S, prpf31.S, cwc27.S, snrpf.S

Identifier: GO:0071005
Synonyms: major precatalytic spliceosome
Parent terms: is a U2-type spliceosomal complex; is a precatalytic spliceosome
